Coronary Restenosis
Homo sapiens, Comparative Toxicogenomics Database

Identifier: MESH:D023903

Marker or mechanism genes (4):
- ACE (angiotensin I converting enzyme): PMID 9236417
- MMP3 (matrix metallopeptidase 3): PMID 8662692
- MTHFR (methylenetetrahydrofolate reductase): PMID 16489563
- TNF (tumor necrosis factor): PMID 16319143

Therapeutic target genes (1):
- ADIPOQ (adiponectin, C1Q and collagen domain containing): PMID 12138120
